resistance to UV during vegetative growth
Schizosaccharomyces pombe, PomBase single-locus phenotype annotations

A cell phenotype observed in the vegetative growth phase of the life cycle in which cells show increased resistance to ultraviolet light.

Identifier: FYPO:0009010
Synonyms: resistance to ultraviolet light during vegetative growth
Parent terms: is a resistance to stress

Genes whose perturbation gives this phenotype (12):
- dpe2 (dipeptidyl peptidase): dpe2delta (deletion, cell growth assay) PMID:34984977
- elp1 (elongator subunit Iki3): elp1delta (deletion, cell growth assay) PMID:34984977
- elp3 (elongator complex histone acetyltransferase subunit Elp3): elp3delta (deletion, cell growth assay) PMID:34984977
- gsk3 (serine/threonine protein kinase Gsk3): gsk3delta (deletion, cell growth assay) PMID:34984977
- ncRNA.1343 (ncRNA): ncRNA-1343delta (deletion, cell growth assay) PMID:34984977
- php5 (CCAAT-binding factor complex histone fold subunit Php5): php5delta (deletion, cell growth assay) PMID:34984977
- SPOM_SPAC683.02C (zf-CCHC type zinc finger protein): SPAC683.02cdelta (deletion, cell growth assay) PMID:34984977
- SPOM_SPAPB1A11.02 (esterase/lipase): SPAPB1A11.02delta (deletion, cell growth assay) PMID:34984977
- SPOM_SPBC16C6.01C (lysine methyltransferase): SPBC16C6.01cdelta (deletion, cell growth assay) PMID:34984977
- SPOM_SPCC794.03 (thiamine transporter): SPCC794.03delta (deletion, cell growth assay) PMID:34984977
- ubp8 (SAGA complex ubiquitin Ubp8): ubp8delta (deletion, cell growth assay) PMID:38718864
- xpa1 (X-Pro dipeptidase): xpa1delta (deletion, cell growth assay) PMID:34984977
